Organism: Homo sapiens
Source: Enrichr library Azimuth 2023
Set type: marker genes of a cell type
Resource: https://azimuth.hubmapconsortium.org/

Genes (9):
CCL21, ELK3, FLRT2, GRAPL, KALRN, MMRN1, PKHD1L1, RELN, SEMA3A

Gene list: Kidney-L3-Lymphatic Endothelial
